Organism: Saccharomyces cerevisiae
Source: TFLink, small-scale evidence

Targets (17):
- LSO1 (Lso1p): western blot [Yeastract]; PMID 26450372, 24170807
- FET3 (ferroxidase FET3): array technology/partial DNA sequence identification by hybridization,electrophoretic mobility shift assay,northern blot,tag visualisation by enzyme assay [Yeastract]; PMID 27618952, 24172132, 11448968, 16024809, 16328372, 24170807 and 1 more
- FTR1 (high-affinity iron permease FTR1): array technology/partial DNA sequence identification by hybridization,chromatin immunoprecipitation array,northern blot [Yeastract]; PMID 27618952, 15343339, 16024809, 16328372, 24170807, 11734641
- GRX1 (dithiol glutaredoxin GRX1): tag visualisation by enzyme assay [Yeastract]; PMID 27618952, 24170807
- TRX1 (thioredoxin TRX1): tag visualisation by enzyme assay [Yeastract]; PMID 27618952, 24170807
- RNR2 (ribonucleotide-diphosphate reductase subunit RNR2): northern blot [Yeastract]; PMID 27618952, 24170807
- TRX2 (thioredoxin TRX2): tag visualisation by enzyme assay [Yeastract]; PMID 27618952, 24170807
- MRS4 (Fe(2+) transporter): array technology/partial DNA sequence identification by hybridization,chromatin immunoprecipitation array,northern blot [Yeastract]; PMID 11734641, 15343339, 16024809, 24170807
- FET5 (ferroxidase FET5): chromatin immunoprecipitation array,nuclease assay [Yeastract]; PMID 11734641, 15343339, 24170807
- FIT3 (Fit3p): array technology/partial DNA sequence identification by hybridization,chromatin immunoprecipitation array,nuclease assay [Yeastract]; PMID 11734641, 15343339, 16024809, 24170807
- ATX1 (copper metallochaperone ATX1): array technology/partial DNA sequence identification by hybridization,chromatin immunoprecipitation array,northern blot [Yeastract]; PMID 24170807, 11448968, 15343339, 22696683
- UBC8 (E2 ubiquitin-conjugating protein UBC8): array technology/partial DNA sequence identification by hybridization,chromatin immunoprecipitation array,nuclease assay [Yeastract]; PMID 11734641, 15343339, 16024809, 24170807
- GEX1 (glutathione exchanger): western blot [Yeastract]; PMID 21490148, 24170807
- GRE2 (methylglyoxal reductase (NADPH-dependent) GRE2): tag visualisation by enzyme assay [Yeastract]; PMID 27618952, 24170807
- RNR4 (ribonucleotide-diphosphate reductase subunit RNR4): northern blot [Yeastract]; PMID 27618952, 24170807
- SMF3 (putative divalent metal ion transporter SMF3): array technology/partial DNA sequence identification by hybridization,chromatin immunoprecipitation array,northern blot,tag visualisation by enzyme assay [Yeastract]; PMID 15343339, 16024809, 16328372, 24170807, 11829747, 11734641
- SPL2 (Spl2p): array technology/partial DNA sequence identification by hybridization,northern blot [Yeastract]; PMID 27618952, 20385592, 24170807

Transcription factor: AFT2 (Aft2p)
